# collagen biosynthetic process

Organism: Gallus gallus
Source: Gene Ontology annotations
Aspect: biological process
Evidence codes: IBA biological aspect of ancestor; IEA electronic annotation; ISS sequence or structural similarity

The chemical reactions and pathways resulting in the formation of collagen, any of a group of fibrous proteins of very high tensile strength that form the main component of connective tissue in animals. Collagen is highly enriched in glycine (some regions are 33% glycine) and proline, occurring predominantly as 3-hydroxyproline (about 20%).

Genes annotated directly (2):
- TMEM131 (transmembrane protein 131): involved in, IBA; IEA
- PLOD1 (procollagen-lysine, 2-oxoglutarate 5-dioxygenase 1): involved in, IEA; ISS

Genes annotated directly: involved in, IEA (6):
- COL5A1 (collagen type V alpha 1 chain)
- COL1A1 (collagen type I alpha 1 chain)
- TRAPPC8 (trafficking protein particle complex 8)
- P3H3 (prolyl 3-hydroxylase 3)
- PLOD2 (procollagen-lysine,2-oxoglutarate 5-dioxygenase 2)
- P3H4 (prolyl 3-hydroxylase family member 4 (inactive))

Identifier: GO:0032964
Synonyms: collagen anabolism; collagen biosynthesis; collagen formation; collagen synthesis
Parent terms: is a biosynthetic process; is a collagen metabolic process
